Organism: Rattus norvegicus
Source: Gene Ontology annotations
Aspect: molecular function
Evidence codes: IBA biological aspect of ancestor; IEA electronic annotation; ISO sequence orthology; ISS sequence or structural similarity

Genes annotated directly (3):
- Ing3 (inhibitor of growth family, member 3): contributes to, ISO
- Naa40 (N(alpha)-acetyltransferase 40, NatD catalytic subunit): enables, IEA; IBA; ISO
- Kat5: enables, ISS; ISO

GO term: histone H2A acetyltransferase activity
Catalysis of the reaction: acetyl-CoA + histone H2A L-lysine = CoA + histone H2A N6-acetyl-L-lysine.
Identifier: GO:0043998
Synonyms: H2A histone acetylase activity; H2A histone acetyltransferase activity; H2A histone lysine N-acetyltransferase activity
Parent terms: is a histone acetyltransferase activity
Child terms with annotated genes: histone H2AK5 acetyltransferase activity (1)
